embryonic hemopoiesis (GO:0035162)
Danio rerio, FishEnrichr library GO Biological Process 2018

Set type: genes annotated to a Gene Ontology biological process

Genes (51):
myct1a alas2 jak2a arrb1 etnppl ncoa2 yap1 slc25a37 kat5a smyd5 lmo2 prkcbb hdac9b lpar1 nop10 socs1a trim2a bmp4 hhex sptb dhx8 trim33 irak3 smad3a tal1
runx1 chrd npas4l tbx20 acvr1l csf3a tfr1a slc4a1a gfi1aa dpy30 kat8 gata1a slc11a2 foxo3b scube1 etv6 epb41b ptpn9a csf3r enpp2 etsrp clocka smarca1 gata2a ndr1
mta3
